Tarbp2 (TARBP2, RISC loading complex RNA binding subunit)
Mus musculus, RegNetwork

Targets (5):
Ago1, Dicer1, Pcbp2, Prkra, Xpo5
